RNF170
Homo sapiens, miEAA, NPInter mature

microRNAs (2):
- hsa-miR-122-3p
- hsa-miR-1914-3p
